Organism: Canis lupus familiaris
Source: Gene Ontology annotations
Aspect: cellular component
Evidence codes: IBA biological aspect of ancestor; IEA electronic annotation; ISS sequence or structural similarity

Genes annotated directly (5):
- OGDH: part of, IBA; IEA
- OGDHL: part of, IEA
- KAT2A (lysine acetyltransferase 2A): colocalizes with, IEA
- DLST (dihydrolipoamide S-succinyltransferase): part of, IEA
- DLD: part of, IBA; IEA; ISS

Genes annotated directly: part of, IBA (4):
A0A8I3N7T9, A0A8I3MWG4, KGD4, A0A8I3NNB8

GO term: oxoglutarate dehydrogenase complex
A multi-enzyme complex that catalyzes the oxidative decarboxylation of alpha-ketoglutarate (also known as 2-oxoglutarate) to form succinyl-CoA. The complex comprises multiple copies of three enzymes referred to as E1, E2 and E3: oxoglutarate dehydrogenase (lipoamide) (E1), dihydrolipoamide S-succinyltransferase (E2) and dihydrolipoamide dehydrogenase (E3). Additional proteins may also be present.
Identifier: GO:0045252
Synonyms: alpha-ketoglutarate dehydrogenase complex; dihydrolipoamide S-succinyltransferase complex; KGDHC
Parent terms: is a tricarboxylic acid cycle heteromeric enzyme complex; is a alpha-ketoacid dehydrogenase complex; is a transferase complex
